# protein-tRNA adaptor activity

Organism: Canis lupus familiaris
Source: Gene Ontology annotations
Aspect: molecular function
Evidence codes: IBA biological aspect of ancestor

The binding activity of a protein that brings together another protein and a tRNA, permitting those molecules to function in a coordinated way.

Genes annotated directly (1):
- THUMPD1 (THUMP domain containing 1): enables, IBA

Identifier: GO:0180014
Parent terms: is a protein-RNA adaptor activity
